Organism: Homo sapiens
Source: Orphanet rare diseases and associated genes

Associated genes (7):
- CDH23 (cadherin related 23): major susceptibility factor, PMID:28413019
- USP8 (ubiquitin specific peptidase 8): disease-causing somatic mutation(s), PMID:25485838
- USP48 (ubiquitin specific peptidase 48): disease-causing somatic mutation(s), PMID:30093687
- BRAF (B-Raf proto-oncogene, serine/threonine kinase): disease-causing somatic mutation(s), PMID:30093687
- TP53 (tumor protein p53): disease-causing somatic mutation(s), PMID:35596671 PMID:33221858
- NR3C1 (nuclear receptor subfamily 3 group C member 1): disease-causing somatic mutation(s), PMID:34427636
- ATRX (ATRX chromatin remodeler): disease-causing somatic mutation(s), PMID:33106857

Disease: Cushing disease
A form of adrenocorticotropic hormone (ACTH)-dependent Cushing syndrome, an endogenous Cushing syndrome (CS), characterized by chronic over-secretion of adrenocorticotropic hormone (ACTH) due to a pituitary corticotroph adenoma.
Identifier: ORPHA:96253
Parent terms: is a ACTH-dependent Cushing syndrome; is a Functioning pituitary adenoma; is a Hyperpituitarism
